# T cells, Muscle

Organism: Homo sapiens
Source: singleCellBase
Tissue: Muscle

Markers, PMID 31708437 (1):
CD3

Markers, PMID 31708437 (2):
- IFIT1 (interferon induced protein with tetratricopeptide repeats 1)
- ISG15 (ISG15 ubiquitin like modifier)

Markers, PMID 31708437 (1):
CD8B

Markers, PMID 31708437 (6):
SELL, LEF1, TCF7, CCR7, IL7R, CD8A

Markers, PMID 31708437 (3):
CD25 FOXP3 IL2RA

Markers, PMID 31708437 (1):
TOX

Subtypes: Innate-like T cells; Interferon-responding T cells; Cytotoxic T cells; Naive T cells; Regulatory T cells (Treg); Exhausted effector memory T cells
Papers: Clonally Expanded T Cells Reveal Immunogenicity of Rhabdoid Tumors
